Set: pole plasm RNA localization (GO:0007316)
Species: Drosophila melanogaster
Database: FlyEnrichr library GO Biological Process GeneRIF Predicted zscore
Set type: genes predicted for the term from their co-expression with genes already linked to it

Genes (20):
- ADD1 (ADD domain-containing protein 1)
- AP-2alpha (Adaptor Protein complex 2, alpha subunit)
- Asx (Additional sex combs)
- Axn (Axin)
- Brca2 (BRCA2, DNA repair associated)
- cno (canoe)
- Dab (Disabled)
- Etl1 (Etl1)
- flfl (falafel)
- Fs(2)Ket (Female sterile (2) Ketel)
- ftz-f1 (ftz transcription factor 1)
- kis (kismet)
- NSD (Nuclear receptor binding SET domain protein)
- Pc (Polycomb)
- psq (pipsqueak)
- Ptp69D (Protein tyrosine phosphatase 69D)
- sdk (sidekick)
- Srrm1 (Serine-arginine repetitive matrix 1)
- Tao (Tao)
- Vav (Vav guanine nucleotide exchange factor)
